H3K36me3 Colonic Mucosa
Homo sapiens, Enrichr library Epigenomics Roadmap HM ChIP-seq

Set type: genes marked by a histone modification in a cell type, from ChIP-seq
Resource: http://www.roadmapepigenomics.org/

Genes (295):
CAB39, ELMO3, GALNT4, OPN1SW, SF3B4, SNORA62, UQCR10, TAS2R4, WIPI2, MIR106B, MIR200A, DNAJB7, DND1, RHOBTB3, FBXW4, KBTBD4, MIR26A2, SDHD, HNRNPU, ITGAE, ANKZF1, MIR367, TSSC4, MIRLET7F1, G3BP2,
PAQR7, FBXO31, IFFO1, CAMTA2, GLB1, TUBGCP4, NFYC, RMI1, SLC30A1, IRF2, PDPK1, KLF10, ZNF696, TMEM175, ATG9A, NDUFS3, SYNPO, CMAS, MIR377, ZHX1, EIF4A1, PDCD6IP, STRN3, GGA3, GTF2E2,
DENND4C, TMOD4, ARF4, GALE, TYMP, MIR29B1, TNFRSF25, NEU1, PPM1G, PHLPP2, FASTKD5, MIR146A, PRSS48, BTBD16, HNF1B, PTEN, FRG2, ANP32B, WDR83OS, MIR186, FBXO11, MAP2K6, TTC32, PDPK2P, GAK,
HERC6, USO1, HUS1B, NUP37, RAB5C, ATXN10, EIF3I, PITX3, CCDC125, ZNF597, SNORD32A, SLC39A10, TTC38, SDR39U1, GP9, BTN2A1, CEP290, ZFP28, FBXW7, COG1, LMNA, KIAA0319L, SP3, ZNF865, MIR877,
MIRLET7D, SBDS, TMEM234, MRPL17, CCT4, SNORD33, ZGLP1, MIR302D, DHX32, DCUN1D3, SNX17, PANK2, UBQLN1, UQCRFS1P1, UQCRFS1, MAN2A1, MIR451B, ACOT11, CRIP1, NAA60, MAP1LC3B2, MIR221, TRAK1, AHSA1, MIR744,
PCDHGB6, ATP1B1, KRTCAP3, MIR22, PAFAH1B1, EPB41L1, HIGD1A, DNASE1, MIR1249, KDM6B, ACOT2, HNRNPK, BTN2A3P, RSPH6A, SLMAP, EIF4A3, MIR339, IMPDH2, HOXD4, DVL2, SRY, MCM9, PMS1, PCDHGC5, EXOSC8,
HOXA9, FRG2C, MDP1, ADCY6, SIPA1L2, MIR30C1, SMYD3, ACAD11, MIR1231, ZC3HAV1, ITGB1, DFFB, SERPIND1, PRRT3, THEM4, SOX10, ANKMY1, FSCN3, RUFY2, ANGPTL7, SACK1E, PTPRA, BTN2A2, AMD1, MIR142,
E4F1, PLEKHA6, TMPPE, ZMAT2, SZT2, DDX28, TRANK1, MIR302C, BRD4, GABPB1, YPEL3, NAP1L5, SOD2, TIMM8B, STARD3, AGPAT1, CMYA5, MIR761, CDK17, ZNF609, SLC25A2, VPS39, ISG20L2, PFKFB3, ANP32CP,
SUGP1, SAFB, CIAO1, MIR107, PPM1B, ZNF575, CEP76, ST7L, MIRLET7A1, RANBP9, GPATCH1, SLC6A7, ZSCAN29, MYO1G, CTDP1, RAD54L2, ANAPC1, MIR451A, ZBTB38, EIF2B4, POC1B-GALNT4, MIR200B, RNF170, ZDHHC3, FLOT2,
EIF4B, PPP2CA, PSMC3IP, TBCC, BNIPL, MAB21L2, SAFB2, UBOX5, EAF1, MED8, ANP32A, ZNF536, GPBP1, HOOK3, MIR185, VEZF1, SLC25A3, SFSWAP, MIR144, BEND7, FDPS, GMPPB, FRG2B, PPP2R5C, MBD1,
ACOT1, TGM1, PPP2CB, INVS, LAT, ZFP41, DNAJB14, KDM5B, SFT2D1, CATSPER2, MIR140, DPM1, CDHR2, METTL6, QRICH1, SEBOX, SCAF11, SUCLG2, ALG5, MIR302B, MIR302A, SNRPD3, IGFLR1, EIF3A, PCDHGA11,
ARFRP1, GPR146, RUNDC1, RALA, GGPS1, IST1, MAMDC4, TMSB10, EDEM3, CDAN1, ATG16L1, MPHOSPH9, MIR374C, MIR200C, SCARF1, AGRP, GPR21, MAP1LC3B, MIR671, IVNS1ABP
